# CAS-1

Organism: Homo sapiens
Source: Enrichr library DepMap CRISPR GeneDependency CellLines 2023
Set type: genes whose CRISPR knockout reduces the fitness of a cancer cell line
Resource: https://depmap.org/

Genes (315):
ADAT3 AMY2A ANKRD11 APC ARHGAP11A ARHGEF2 ARL8B ARPC2 ATMIN ATP23 ATP5MG BCL9 BIRC6 BNIP2 BNIP3 BTAF1 BTBD7 C19orf25 C3orf38 CACNG6 CARD10 CARM1 CBFB CBX1 CCDC43
CCDC6 CDC25B CDK5RAP3 CDK6 CENPO CEP131 CEPT1 CHD1 CIAO2A CITED4 CNEP1R1 CNOT11 COG2 COIL CPAMD8 CRYGD CSH2 CTAGE9 CTC1 CTDNEP1 CYFIP1 DEFB129 DERL1 DNAJB6 DOCK7
DPPA3 DRAP1 DROSHA DUXA EDC4 EEF1A1 EEFSEC EGLN1 EHMT2 EIF1AY EIF3L EIF4E2 ELAVL1 ELMO2 ENDOG EPC1 EPS8L1 EXOC2 EXOC7 EXOC8 EXT1 EXTL2 EXTL3 FAM220A FAM229A
FAM50A FCGR1A FERMT2 FKBP1A FOXC2 FOXK1 FOXO3 GABARAP GOLGA6B GOLGA6D GOLGA6L6 GOLGA8N GOLGA8R GOLT1B GOT2 GRAP GTSE1 H1-2 H2AC25 H2AC7 H2AC8 H2BC18 H2BC3 H3-3B HAP1
HAPLN2 HECTD1 HIGD2A HJV HNRNPA0 HNRNPA1L2 HSF1 ILK INHBE INTS4 ITGAV ITGB5 JAG1 JMJD6 JTB JUN KAT7 KCNA4 KCTD10 KDM8 KIF15 KIF18B KIFBP KISS1 KLF10
KLF16 KMT5B KRAS KRT12 KRT33A KRT8 KRTAP10-9 KRTAP21-1 KRTCAP2 LACTB LAMTOR4 LARP6 LCE1F LCE2C LCE3A LELP1 LEMD3 LMNA LMNB1 LPAR1 LRRC37A2 LRRC37A3 LSM12 MANF MARCHF9
MATR3 MCMBP MEAF6 MED7 MGAT1 MORF4L1 MRE11 MSL1 MT1X MXRA7 MYG1 MZT2A MZT2B NACA2 NCKAP1 NCKAP5L NDE1 NDUFB1 NFRKB NIPBL NISCH NPB NPM1 NRBF2 OR10A4
OR10C1 OR1E2 OR2T2 OR2V1 OR4C46 OR4K1 OR4N2 OR5A2 OR6C6 OR7G2 OR8A1 PCDHB2 PCIF1 PDGFRA PDGFRB PKN2 PLEKHM1 POGZ POT1 PPP6R3 PRKAR1A PSMC3IP PSTK PTK2 PTMS
PTTG1 PXN RAB10 RAB11A RABIF RABL2A RANBP1 RAPGEF2 RCOR1 RELA REV3L RFC1 RGP1 RHOA RNF168 RPL13A RPL15 RPL21 RPL23A RPL35A RPL36A RPL41 RPL6 RPL7L1 RPP25L
RPRD1B RPS10 RPS2 RPSA RRAGA RRAGC RRN3 RSAD1 RSRC2 SAR1A SCAF1 SCARF1 SEPSECS SEPTIN2 SETD5 SETDB1 SETX SFR1 SHC3 SHOC2 SIX1 SLC25A38 SLC25A41 SLC35B2 SMG1
SMG8 SNRNP48 SNRPD3 SNX1 SOCS3 SOWAHC SOX9 SPNS1 SPRR1B SRRM2 ST13 STK40 STXBP3 SUGP2 SUMO2 SWI5 TACC3 TADA2A TAF1D TAF4 TBL1XR1 TEN1 TLN1 TM2D2 TMA7
TMED5 TMEM11 TMEM165 TMEM167A TOR2A TPRKB TRAPPC13 TRIM61 TSC22D2 TXNRD1 UBA5 UBC UBE2H UBE2S UBE2V1 UFC1 UFL1 UFM1 USE1 USP1 VCL VPS29 VPS52 VPS54 WDR26
WDR36 WDR70 WHAMM WWTR1 YWHAZ ZBTB7A ZC3H13 ZEB2 ZFP36L1 ZFP36L2 ZMIZ1 ZMYND8 ZNF143 ZNF417 ZNF593
